# gon_male_vdef

Organism: Caenorhabditis elegans
Source: WormBase anatomy annotations

Vas deferens

Genes expressed here (1):
- lin-29 (C2H2-type domain-containing protein;Zinc finger transcription factor lin-29): WBPaper00003403

Identifier: WBbt:0004716
Parent terms: is a gon male vdef 1L; is a gon male vdef 4L
